Gene list: GOBP_NEGATIVE_REGULATION_OF_ERK1_AND_ERK2_CASCADE
Species: Homo sapiens
Database: MSigDB 2026.2.Hs, GO biological process
Description: negative regulation of ERK1 and ERK2 cascade
Exact source: GO:0070373

Members (74):
DAB2, PTPRR, SPRED3, ATF3, PSCA, MIR205, DUSP1, ACE2, CHRNA9, MIR424, EPHA4, NLRP6, EIF3A, PTPN2, FLCN, EPHB2, SPRY4, CRYBA1, RPS6KA6, GPER1, GSTP1, SPRY2, ADIPOQ, KLF4, MIR21,
ITGB1BP1, XBP1, DUSP10, DUSP7, DUSP29, MIR200C, DAB2IP, SPRED1, NHERF1, SYNJ2BP, CHRNA10, SPRED2, RANBP9, MIR138-1, GBP1, PTPRC, SIRT3, DUSP9, PHB1, MIR503, CNKSR3, DUSP4, SPRY3, MIR133A1, LYN,
DUSP26, TLR4, SMAD4, SIRPA, DUSP3, SPRY1, LMO3, TNIP1, MIR133B, CSK, MISO1, ERRFI1, FBLN1, SEMA6A, EMILIN1, DLG1, MIR185, MIR221, PTPN1, DUSP6, EZR, WNK2, RGS14, PIN1
